Cell type: Langerhans cells
Species: Mus musculus
Database: PanglaoDB
Organ: Skin
Germ layer: Mesoderm

Canonical markers (15):
Gpnmb, Ehf, Ache, Defb3, Cldn1, Tlr9, Ahr, Ptprc, Tlr2, Epcam, Cd207, Prkcb, Tlr4, Ccr6, Cd80
